# RAG1 (recombination activating 1)

Organism: Homo sapiens
Source: ChEA3 tissue library, breast
Content: genes co-expressed with the factor in samples of this tissue

Co-expressed genes (300):
ABCB10P4, CTD-2015B23.2, IGHVII-44-2, RP11-536P16.4, RNASEH1P1, FBXO3, GTSF1, NBEAP1, COX7B2, DPRX, LVRN, HSP90B1, NAA11, CD44, PDIA3, HPRT1P1, AC126365.1, RP11-420O16.2, IGHVIII-38-1, RP11-244B22.7, DPPA2, ZNF280A, ABCB10P3, SOHLH2, IGHV3-42,
RP11-697E23.1, RP1-97D16.1, UGT1A10, CCNB3, RP11-32B5.2, RP11-467L19.6, HOMER2P1, OR7E156P, ZNF132, DDX53, MAGEA9, SQSTM1P1, PPP4R3C, OLR1, CNTN5, TRIM44, OSTN, FRG1FP, IGHV7-40, SPANXD, PDHX, PRKRA, UPK1B, APIP, EHF,
CD59, RP11-443P15.2, COPB1, CAT, SUMO1P1, OR8G5, FRG1EP, AC087499.7, RP11-529J17.5, NIPA1, BMAL2, RP11-124G5.1, RP11-114H23.3, GDA, NLRP2, CWC22, DLG1, CDKL2, PTH2R, PPP2R1B, SLC10A4, DDX43P1, MED21, NDFIP2, PTPN20CP,
DDIT4L, SDHD, COG6, RP1-273G13.2, HEPHL1, CALB1, TRAM1L1, ZNF614, DNM1L, TMEM52B, OR2M1P, PSMA1, ARB2BP, STEAP1B, CAPRIN1, CNOT6LP1, RP11-703I16.2, OVCH1, TP63, CXorf51B, AC087499.9, TRIM49, TPMT, FRG1CP, MARK1,
CHORDC1, RRAS2, FPGT, HCFC2, ATP13A3, PPFIBP1, GIPC2, AL109923.1, TGFA, ULBP3, LCE3C, MAB21L1, HOXA1, RP11-483E23.3, NCKAP1, RP11-30H9.1, NLRP3P1, NAP1L5, DNAH8, OR51B5, FAR1, CCNE1, RP11-288C17.1, IGHV3-36, FRRS1,
MLLT11, AC005336.4, NDFIP1P1, STRN, BUB1B, CXADRP2, RP11-810K23.9, LHX5, PADI3, MPZL2, PLA2G4A, AC015922.5, GLRX3, CAPNS2, RP11-456N14.6, CDH18, CT45A10, C16orf90, IGHV1-45, ATP2A2, CYCSP6, RPE65, ARMH4, OR2C3, DUXAP8,
TVP23B, RP11-603B24.1, SOX30, ITCH, UBE3A, DDIAS, MTND3P20, RP11-12N13.1, ZNF544, NRXN1, NDRG3, BMS1P21, NFE2L2, PACC1, LIN28B, RP11-548K12.13, ARL6, ULBP1, RP11-536P16.8, COX6CP2, CALR, ACTL6A, KCTD8, RCVRN, SLCO3A1,
KDM4E, RADX, CFAP65, LIG4, RP1-142F18.2, OR9M1P, KLF7, MSANTD4, OR52H2P, RP11-611O2.2, TPM3P3, RBM17P3, OR4S2, OR7C2, OR4C50P, MIPEPP2, CTD-2533K21.3, C11orf42, OR2S2, RP11-235D19.4, OR5D3, PPP1CC, DUSP26, PRSS58, GAPDHP34,
ATG3P1, MTND6P1, AC008173.1, RP1-127L4.10, RP11-703P11.1, OR2AM1P, OR7G15P, RP11-432M8.1, PIGPP2, MIX23P2, RP11-548K12.12, KCNJ18, OR10J1, RPS15AP7, OR10AB1P, RPA2P2, OR13C7, RP11-468N14.6, CIMIP7, OR2AT2P, OR2M7, AMELY, OR4C2P, RP11-30P21.2, UBQLN3,
CCDC70, GPR6, DNAJC19P9, MT1JP, FDPSP6, RP11-265B8.5, OR8T1P, RP11-632K21.3, SIGLEC7, RP11-40H19.1, HSPD1P14, OR4D2, SUCLA2, OR7G3, RP11-147B8.1, RP11-125H8.1, RPS23P1, FSHB, MTCO2P6, IGLV8OR8-1, RP11-308N19.5, OIP5, HTATIP2, CNTNAP4, ENO4,
ANKRD22, RP11-536P16.3, OR1L6, OR52N4, TSKS, OR11H4, OR7E148P, ASIC5, OR3A1, CLP1, OR4C6, OR52Z1, MFN1, CTD-2620I22.2, RP11-558F24.2, MAGEC2, OR4D1, RNF157, OR2D2, NIPA2, RP11-560I19.2, OR1J1, HMGN1P6, HROB, DLAT,
OR2T34, ATP5F1C, PTTG2, OR10J8P, GGT7, RTL1, CCDC60, ABHD17AP4, RP11-494M8.1, SINHCAF, OR2F1, RP11-434D2.8, HSPA5, OR10J3, RP11-747I9.1, FAM27E3, RBM22P12, HK2P1, PRKD3, AP3S1, PGBD3, ZDHHC13, UBE2G1, STRAP, SLITRK3
